GO term: dorsal root ganglion development
Species: Canis lupus familiaris
Database: Gene Ontology annotations
Description: The process whose specific outcome is the progression of a dorsal root ganglion over time, from its formation to the mature structure.
Identifier: GO:1990791
Synonyms: DRG development
Parent terms: is a ganglion development
Child terms with annotated genes: dorsal root ganglion morphogenesis (1)
Aspect: biological process
Evidence codes: IEA electronic annotation

Genes annotated directly (3):
- TUBB3 (tubulin beta 3 class III): involved in, IEA
- POU4F2 (POU class 4 homeobox 2): involved in, IEA
- CTNNB1 (catenin beta 1): involved in, IEA

Further genes annotated to more specific terms (1):
NRP2
